microRNA set: skeletal muscle fiber development
Species: Mus musculus
Database: miEAA, miRPathDB GO Biological process mature

microRNAs (1):
- mmu-miR-2861
